Phenotype: testis degeneration
Species: Rattus norvegicus
Database: Rat Genome Database, Mammalian Phenotype annotations
Description: a retrogressive impairment of function or destruction of either or both of the male reproductive glands
Identifier: MP:0013600
Synonyms: testicular degeneration
Parent terms: is a abnormal testis morphology

Genes whose perturbation gives this phenotype (1):
- Dnd1 (DND microRNA-mediated repression inhibitor 1): PMID:22655094
